Disease: premature menopause
Species: Mus musculus
Database: Alliance of Genome Resources disease annotations
Description: An ovarian dysfunction that is the loss of normal ovarian function before age 40.
Identifier: DOID:10787
Synonyms: menopause praecox
Parent terms: is a ovarian dysfunction
Evidence codes: IEA electronic annotation

Associated genes (3):
- Abca1 (ATP-binding cassette, sub-family A member 1): marker via orthology, IEA based on Abca1 (Rno)
- Hmgcr (3-hydroxy-3-methylglutaryl-Coenzyme A reductase): marker via orthology, IEA based on Hmgcr (Rno)
- Polg (polymerase (DNA directed), gamma): implicated via orthology, IEA based on POLG (Hsa)
